apicidin
Homo sapiens, Harmonizome dataset CTD Gene-Chemical Interactions

Link: http://ctdbase.org/detail.go?type=chem&acc=C102351
Set type: chemical
Association: gene-chemical associations by manual literature curation
Measurement: association by literature curation

Genes (19):
ABCB1 ABCC1 BAX BCL2 CASP3 CASP6 CASP8 CASP9 CCND1 CCNE1 CDK2 CDK4 CDKN1A CDKN1B CYCS ESR1 ESR2 MAGEA9 TP53
